Organism: Xenopus tropicalis
Source: Alliance of Genome Resources disease annotations
Evidence codes: IEA electronic annotation

Associated genes (2):
- irf4 (interferon regulatory factor 4): implicated via orthology, IEA based on IRF4 (Hsa)
- rc3h1 (ring finger and CCCH-type domains 1): implicated via orthology, IEA based on Rc3h1 (Mmu)

Further genes annotated to more specific terms (14):
ccl20, ccl20.2, ccl20a, ccr6, cdkn2b, clu, hif1a, il18, LOC100488536, LOC100496716, LOC101732468, mhc2-dab, sod2, stat4

Disease: peripheral T-cell lymphoma
A mature T-cell and NK-cell lymphoma includes a group of T-cell lymphomas that develop away from the thymus.
Identifier: DOID:0050749
Synonyms: peripheral T-cell lymphomas
Parent terms: is a mature T-cell and NK-cell lymphoma; is a T-cell non-Hodgkin lymphoma
Child terms with annotated genes: primary cutaneous T-cell non-Hodgkin lymphoma (14)
